# single-strand break-containing DNA binding

Organism: Macaca mulatta
Source: Gene Ontology annotations
Aspect: molecular function
Evidence codes: IBA biological aspect of ancestor; IEA electronic annotation

Binding to damaged DNA containing single-strand breaks (SSBs).

Genes annotated directly (3):
- PARP1 (poly(ADP-ribose) polymerase 1): enables, IEA
- XRCC1 (X-ray repair cross complementing 1): enables, IEA
- APTX (aprataxin): enables, IBA

Identifier: GO:1990165
Synonyms: single-strand break-containing damaged DNA binding; SSB-containing DNA binding
Parent terms: is a damaged DNA binding
